# Developmental delay-language impairment-dopa responsive dystonia-parkinsonism syndrome due to 2q24 microdeletion

Organism: Homo sapiens
Source: Orphanet rare diseases and associated genes

Associated genes (2):
- TBR1 (T-box brain transcription factor 1): candidate gene tested, (not yet assessed) PMID:24458984
- NR4A2 (nuclear receptor subfamily 4 group A member 2): role in the phenotype, PMID:32366965

Identifier: ORPHA:1617
Parent terms: is a Developmental delay-language impairment-dopa responsive dystonia-parkinsonism syndrome
